Organism: Homo sapiens
Source: Gene Ontology annotations
Aspect: cellular component
Evidence codes: IBA biological aspect of ancestor; IDA direct assay; IPI physical interaction

Genes annotated directly (5):
- SNAPC5 (small nuclear RNA activating complex polypeptide 5): part of, IPI PMID:9732265
- SNAPC4 (small nuclear RNA activating complex polypeptide 4): part of, IDA PMID:11056176; IDA PMID:9418884; IPI PMID:9732265; IBA
- SNAPC1 (small nuclear RNA activating complex polypeptide 1): part of, IPI PMID:9732265; IBA
- SNAPC2 (small nuclear RNA activating complex polypeptide 2): part of, IPI PMID:9732265
- SNAPC3 (small nuclear RNA activating complex polypeptide 3): part of, IPI PMID:9732265; IBA

GO term: snRNA-activating protein complex
A protein complex that recognizes the proximal sequence element of RNA polymerase II and III snRNA promoters.
Identifier: GO:0019185
Synonyms: SNAPc
Parent terms: is a transcription regulator complex
